Organism: Homo sapiens
Source: Enrichr library ChEA 2022
Set type: target genes near binding peaks of a transcription factor in ChIP experiments
Resource: https://maayanlab.cloud/chea3/

Genes (830):
RPP40, SAA4, HAVCR2, HOXC6, HIF1AN, ZDHHC18, RNF141, PDE1C, CASQ1, LRIG2, JPH1, RMND1, NKPD1, VAV3, LGR6, TACC2, PMCH, GLI4, UXS1, RIMBP3, ANKRD40, SRRM1, PYDC2, CERK, PYROXD2,
TGDS, FCHSD2, MYBL1, TRIM55, SPR, LRRC43, TMC8, SDHC, NOP16, HTR2A, HRH2, CLINT1, DDX5, TAF5L, TNFSF8, NHEJ1, KLF10, PTK2, CAMK1, QRFP, GLI1, MBD2, GRIN3B, TMEM141, PHACTR2,
CNOT2, GATAD2A, STAU2, TBX19, MLF1, SGPP1, KRT86, COBLL1, RRAGD, MTNR1A, ENPP3, SLC10A5, PAQR8, VAMP5, ENAM, PTDSS1, ANO6, APOBEC2, ADAM21, ANKRD33, GOLGA6D, ZFP64, NAV1, CCPG1, SCARA3,
ZNF394, GBX2, DNASE1L2, GPR25, DNAH7, FZD6, PCDH1, DIO1, DUX4, STXBP4, KRT81, ZC3H10, APOBEC3H, SUPT4H1, PABPC1, TCF7L2, EXOSC2, TMEM67, VASH2, SPSB4, SLC29A3, IVNS1ABP, SEC24B, KTI12, KRT8,
CBX5, LAMP2, SCN10A, NT5C2, ATG2B, VIPR1, OTOP2, EVI5, VAMP1, RNF2, FABP12, RDH13, TUBG1, DLG1, TNN, ARID3C, DHRS7C, TCEA1, ZNF718, RNF220, PTGER1, SLC26A4, KIF21B, HTR5A, COL22A1,
DRAM1, KIRREL3, HEATR6, ABI3, SLC6A2, BET1L, HYAL2, KRT27, CCL18, EPC1, NSL1, UBE3A, DNASE1L1, GPAA1, IGF2BP3, IL17A, HELB, CNIH3, IFT20, GJA3, USP47, CNNM2, TTPA, NPVF, GREM2,
ANAPC2, SHROOM3, LINGO1, AKR7A2, GSTM1, TNNI1, UBXN11, PRODH2, MLH3, FBXL15, CGGBP1, FBXO27, CPXM1, GKN2, GOLGA6L10, TMC5, HEATR1, IL33R, BUB3, KDM4A, ARFRP1, TNFAIP8, LILRB5, ESM1, LIN54,
FXYD1, TRIM50, OLIG1, SOX11, CYP4F12, OBSCN, FLI1, CRBN, KCNH7, TMEM143, STON1-GTF2A1L, HEXIM1, SLTM, SDR42E1, MPST, TMCC1, DDX1, COX6C, FABP9, MAL2, CDC45, PEX11A, NDST1, GLS, KRT5,
BAALC, CA14, LRP12, SLC25A17, KRT19, SLC25A32, CCDC85C, ZNF347, TBK1, FSHR, FICD, AGBL3, EIF3L, UACA, PRMT6, APCDD1L, APOBEC3D, RABIF, BPTF, MRPS24, SNTB1, KIR2DL3, RGS11, PPIL1, SIRPA,
GOLGA6L1, GPC6, UTP23, CDRT4, DUSP5, UNC45A, UBXN2B, CENPA, PKD1L3, CDH17, RALA, USP2, ADRB1, ISCU, PARP1, CCDC146, STH, CAPN8, RNF182, LRRC17, PRR14, ADAMTS12, RPS27L, GPR148, HOXA3,
EVI2A, MRPL35, KLK14, MFSD8, KLF7, HOXB8, THUMPD3, RNF122, ABT1, RFPL2, AGPAT3, PRR15L, CA8, CCDC117, RPS6KC1, CHRAC1, HOOK3, MFAP3, RASGRP2, TTBK2, UGT1A4, TMEM74, LCE3B, FRG1, TMEM150C,
SCGB1D4, YBX1, LGALS1, OSBPL7, ULBP2, ETS1, ZSCAN21, TFRC, RNASEH2C, NHSL2, PPP1CB, RPL3L, KRTAP5-2, BEND7, TUBGCP4, PARD3B, QRICH2, HAND1, CHL1, KLHL13, MAFA, CAMK1G, TMEM47, PLA2G5, LIPK,
RANBP10, ABHD14B, PHF7, EPX, AQP8, SPA17, PSMD12, MMP26, SDC2, SNX15, HLX, CHIT1, CYP27C1, RNF7, IL33, ABCB5, DBNDD2, DTWD1, ASAP1, RBM34, PEX2, SLC30A1, TMEM63C, EPHA10, ZNF225,
CEP170, TOMM20L, RNF139, RPUSD2, FHIT, LYPLAL1, NDUFS1, TGS1, DISP1, NEU3, FAM171A2, CAPNS1, USP15, SPG21, ERF, PRDM2, MAFF, RPL15, RAPGEF5, PDX1, SERPINA12, CCR3, FREM3, CELF3, RPL38,
HPS4, TAS2R4, BRD4, P4HA3, CDK20, PTBP2, ADRB3, BAG4, LAMC1, CNTLN, KCNK9, CNBD1, HNF4G, LZTS1, BARX1, RILPL2, GNAI2, PI15, KCNV2, VSTM2L, ESCO1, OR5H1, DCLRE1B, SUSD4, CKM,
DCAF13, MSRB2, ERLIN2, TRPC4, SSTR2, HAUS4, TRRAP, TAF2, PTN, GSTM5, CDK13, CRIP2, ECD, SLC35C1, BMP10, PPME1, CHCHD3, ZNF223, GLUD1, TIMM9, IQGAP2, FPR1, TRIM65, ANKRD26, DOLPP1,
FBXL18, SULT1B1, DSC2, SMYD4, ZNF318, TGFBI, ZNF516, RGS20, SIRT5, NEFL, HOXD8, APC2, SLC30A7, IMPACT, SPPL3, FABP5, UNK, SLC39A8, LENEP, CD84, RNASE9, POLL, FKBP1A, MAPT, PDP1,
OTOP3, DPF2, SLC48A1, ACVR2B, CYLD, DLGAP5, MORF4L1, NEDD4, RIBC2, PMFBP1, ELP3, TCTN1, TOP1MT, FRY, PLEKHA1, SEMA4A, B4GALNT2, FANK1, GSTA2, RAD52, PDS5A, PRKCB, TMEM135, ITGB3, CAB39L,
MAGOH, SPATA17, SPTLC2, SLC20A1, ZNF578, ZC3H3, FFAR3, SLC2A13, MSX2, SDR16C5, CBX4, RPL26, RNF185, TK2, WNT10A, ZSCAN5A, ZDBF2, HBEGF, ADORA2A, GART, PRB2, CHD7, IFNW1, AP1G1, MTOR,
INPP5J, GLI3, GABRG3, PLD1, ARL5B, LAMB3, OC90, BMP2, TRIP4, POLA2, PCMTD1, IKZF5, FXR1, COG2, OSGIN2, ITPRIPL1, LRRC14, PES1, PHGDH, DCTD, LRRC37A3, IFT25, FOXP1, GSX2, EFCAB10,
GABRR2, ITPR1, FER, CRHR2, KLF5, GMFB, SHISA4, LOXL2, CYP7B1, JAZF1, CCL28, NRK, ZNF595, SLC30A8, FSIP1, PPP2R3C, FABP4, NPHS1, ABHD1, FAM171A1, DUS4L, IFIT3, ENO2, DUSP10, EEF2K,
TMEM71, CHRM3, LHX5, HSP90B1, ABCA9, HOXA6, OSBPL3, ALKBH7, GINS4, PCSK2, RAD54B, METAP1, ZNF648, NKD1, SACK1A, ZFYVE26, WWTR1, CCNE2, TM2D2, GYG2, CFC1B, PABPC4L, CACNA2D1, BOD1, EXTL2,
CCDC30, EXOSC4, TXLNA, CCDC90B, DUSP22, CAPN2, NXPH1, ATAD2, AQP5, PYCR2, STK40, F2R, S1PR4, ZBTB6, CASP3, ANTXR1, TCF15, PEA15, CSTF1, HSPA12A, KCNH5, PTF1A, SLC44A3, PLEC, GSDMC,
STAT4, ARID5B, KIF15, POU2AF1, GCM1, KRT40, QTMAN, WFDC6, TMEM190, SLC25A36, NDUFB9, LRRC28, ADPGK, ACTA1, BRMS1L, CCDC124, ATP6V1B2, MANSC1, PRG4, RGS22, PCGF1, CNTN1, PNOC, TTYH2, FER1L6,
UNC5D, EFHD2, SIGLEC16, TCF7, TNFSF9, UPF3B, LMBRD2, NDUFS2, ANXA9, PLAG1, SF3A3, ODF1, NFYB, GP1BA, CCT3, STX16, PPP1R9B, UQCRB, RPS20, KIF2B, ANKRD13B, RSPO2, TNRC6A, PPARD, AIDA,
MYL6B, PIK3R5, ANKRD9, CECR2, ZIC2, PILRA, ZNF18, GSTO1, GNGT2, CLPX, TRPM6, ESRRG, PAX1, RAD51C, DCBLD2, MAX, TTC21B, SLC30A4, FAM149A, CRB1, LTBR, RNF170, TMIGD2, RGS12, PDK1,
BOLA3, ZNF428, PAG1, CAMP, ZNF414, FBXO15, FIBIN, VEPH1, PIWIL3, EGLN1, SSBP4, OXTR, MTSS1, GPR183, SLC17A4, VTI1A, ADRM1, ENY2, ONECUT2, ALLC, NCKAP5, SLC16A7, PRKDC, CRIPTO, TTC7B,
HNRNPL, LYVE1, ELMO1, HPX, RPS19BP1, SLC22A9, PCID2, GNL3L, RBM42, UCK2, RAI14, SSX2IP, BID, COL27A1, ULBP1, CD300LD, MYCN, ITGA4, MTUS2, XTBD1, GOLGA6A, POLDIP2, SLC6A9, ZNF606, PLEK2,
B3GALT2, SPRR2E, RIMS4, VPS13B, CLDN4, DDX60L, IGF2BP2, NSMCE4A, SMARCAL1, CSH2, INA, PTPRN, MYEF2, IL17RE, ARHGAP18, SYVN1, ASPH, VPS13D, SEMG2, SPC24, GLO1, SLC12A5, IPO5, FDXACB1, SLC16A14,
KLRB1, LRRC49, GEM, FGF5, CYP7A1, SYT12, AAK1, DEFB134, RPL7, RPRML, BCL6, OR51T1, TBPL2, ZNF7, DPP8, ZNF623, SNX31, TCEAL4, ATIC, XRRA1, MAML2, MTFR1, PHTF1, ZFX, PGPEP1,
CCDC15, CA12, EPPK1, SMC6, PSMA4, TRAPPC9, SLC9A9, SEMA6A, DNAJC5B, ANKRD1, MARK1, MDFI, PDCD2L, PEX26, MOGAT3, DNAJA2, MBD3L3, ARMC6, SLC4A7, CCDC33, CDHR2, GRIA4, ING3, RIMS2, FAM110B,
AUTS2, OR8G1, KRT78, IL6R, WFDC13, TMEM108, FAM9C, VLDLR, WDR5B, SART3, ZBTB40, NLRX1, ZNF784, SUN1, UTP14A, ARSG, COMP, ATG16L2, CLASP2, SQLE, UBAC2, CC2D2A, GP6, TMIGD1, MYL10,
LTBP2, CD72, PKHD1L1, KCNV1, PTRH2, BIN1, GPR3, MAT2B, NLRP11, OS9, CXCR4, PRELP, DENND4C, TMEM87B, TMPRSS3, CNIH4, GINS2, GMPR, COPS3, RRBP1, LIPM, FETUB, CHRNA10, TPCN2, NSMAF,
APCDD1, FAM91A1, ANGPT1, FBXO22, RRP12

Gene list: EWS-ERG 20517297 ChIP-Seq CADO-ES1 Human
Study: PMID:20517297
